platelet-derived growth factor complex
Mus musculus, Gene Ontology annotations

A protein complex consisting of two chains of platelet-derived growth factor (PDGF) subunits. PDGF dimers bind to PDGF receptors in the plasma membrane and induce receptor dimerization and activation. PDGFs are involved in a wide variety of signaling processes. PDGFs are found in all vertebrates where at least 2 different chains (A and B) exist. In human (and other mammals), four types of PDGF chains (A, B, C, and D) are known which form five different dimers (AA, AB, BB, CC and DD).

Identifier: GO:1990265
Parent terms: is a growth factor complex
Aspect: cellular component
Evidence codes: IEA electronic annotation; ISO sequence orthology

Genes annotated directly (2):
- Pdgfa (platelet derived growth factor, alpha): part of, IEA; ISO
- Pdgfb (platelet derived growth factor subunit B): part of, ISO
